# Male Infertility (MP:0001925)

Organism: Mus musculus
Source: Enrichr library KOMP2 Mouse Phenotypes 2022
Set type: genes associated with a phenotype
Resource: https://www.mousephenotype.org/

Genes (256):
Abcg8, Abhd10, Abhd16a, Actl7b, Adad2, Adamts15, Adgb, Aimp1, Arhgef15, Arid1b, Arrdc5, Atp13a3, Atp1a4, Bag5, Baz1a, Bbof1, Bbox1, Bicral, Brwd1, Bzw1, Cabcoco1, Camsap3, Catip, Catsper3, Ccdc159,
Ccdc191, Ccdc28a, Ccdc34, Ccdc40, Ccnb1ip1, Ccnt2, Cdc34, Cdk4, Cds1, Celsr1, Cep250, Cep41, Cep68, Cep78, Cfap206, Cfap44, Cfap57, Cfap58, Cfap61, Cfap69, Chdh, Chsy3, Cib1, Clpp, Cnot7,
Cntd1, Cops7a, Cpe, Creld2, Csnk2a2, Cul4a, Cwc27, Cyrib, Dctd, Ddx19b, Dlec1, Dnah17, Dnah2, Dnd1, Dnmt3l, Dpy19l1, Drc5, Drc7, Dusp7, Dync1li2, Dynlrb2, Dynlt2b, Efna5, Egr1, Enkur,
Erich2, Ezh1, Fam170a, Fbxo22, Fbxo24, Fbxo38, Fbxo43, Fbxo47, Fbxo7, Fkbp4, Fndc3a, Fndc9, Foxo4, Gas2l1, Gas2l2, Gatm, Gcgr, Gga1, Gk2, Gnl1, Golga3, Hbs1l, Hddc3, Hectd3, Helq,
Herc1, Hipk4, Hook1, Hoxc11, Hsdl2, Hsf5, Hsfy2, Hsp90aa1, Idh3b, Igsf11, Il18rap, Il2rb, Il3, Iqub, Ivl, Jade1, Jam3, Kash5, Katnal2, Kctd19, Kdm3a, Kif9, Kiss1r, Klhl10, Kpna2,
L2hgdh, Lca5l, Lep, Lepr, Lipe, Lmtk2, Lrrc23, Lrrc56, Lrrc71, Lrrcc1, Maob, Mapk6, Pcm1, Mcidas, Mkrn2, Mlh1, Mlh3, Mlx, Mmrn1, Mroh9, Nanos2, Nexmif, Nhlh2, Nphp1, Nutm1,
Odad2, Odf4, Ovch2, Pacrg, Paip1, Papolb, Phf7, Pla2g2c, Pla2g6, Plcb1, Plcb2, Poc1a, Ppp1cc, Ppp2r1b, Ppp3cc, Ppp3r2, Ppp4r1, Prdm14, Primpol, Prkcq, Prmt6, Psma8, Pspc1, Ptger2, Ptpn14,
Rec8, Reln, Resf1, Rfx8, Rimklb, Rnf216, Rxfp2, S1pr3, Sbf1, Scaper, Sccpdh, Scube1, Septin10, Serpina5, Setx, Sgms1, Skp2, Slc25a42, Slc9a1, Smpd4, Sms, Sofu1, Xdh, Sox14, Spa17,
Spag17, Spata16, Spata22, Spata6, Spidr, Spink2, Ssh2, Stag3, Stap1, Stk33, Stoml2, Stx2, Styxl1, Sun1, Sun5, Syce1, Syce2, Tbc1d20, Tbc1d21, Tbc1d8, Tbccd1, Tex38, Tg, Tle4, Tmc5,
Tmc7, Tmem203, Tmem209, Tmem225, Tmem60, Tpgs2, Tram1, Trappc2l, Trim37, Trip13, Tsks, Tulp2, Ube2g1, Ube2j1, Ube2j2, Ubl7, Ubn2, Upf3a, Usp15, Usp19, Usp42, Vgf, Vps13a, Vps13b, Wdr11,
Wdr62, Wsb2, Zc3hc1, Zcwpw1, Zdhhc19, Zscan21
